Organism: Mus musculus
Source: miEAA, miRWalk GO mature

microRNAs (27):
mmu-let-7b-5p, mmu-miR-135a-5p, mmu-miR-136-5p, mmu-miR-148a-3p, mmu-miR-148b-3p, mmu-miR-149-5p, mmu-miR-152-3p, mmu-miR-15a-5p, mmu-miR-16-5p, mmu-miR-17-5p, mmu-miR-181a-5p, mmu-miR-19b-3p, mmu-miR-20a-5p, mmu-miR-223-3p, mmu-miR-24-3p, mmu-miR-26a-5p, mmu-miR-301b-3p, mmu-miR-30e-5p, mmu-miR-324-3p, mmu-miR-340-5p, mmu-miR-34b-5p, mmu-miR-425-5p, mmu-miR-451a, mmu-miR-541-5p, mmu-miR-758-3p,
mmu-miR-7b-5p, mmu-miR-9-5p

microRNA set: GO0035235 ionotropic glutamate receptor signaling pathway
